iModulon: PchR iModulon
Species: Pseudomonas aeruginosa PAO1
Database: iModulonDB, dataset precise411
Regulator: PchR
Function: Pyochelin synthesis
Category: Biosynthetic Gene Cluster
Overlap with the known regulon: precision 69%, recall 100%
Method: independent component analysis of an RNA expression compendium
Expression variance explained: 0.99%

Member genes:
- PA4218: transporter [Amino acid transport and metabolism]
- PA4219: hypothetical protein [Function unknown]
- PA4220: hypothetical protein
- fptA (PA4221): Fe(III)-pyochelin outer membrane receptor [Inorganic ion transport and metabolism]
- PA4222: ABC transporter ATP-binding protein [Defense mechanisms]
- PA4223: ABC transporter ATP-binding protein [Defense mechanisms]
- pchG (PA4224): pyochelin biosynthetic protein PchG [Secondary metabolites biosynthesis, transport, and catabolism]
- pchF (PA4225): pyochelin synthetase [Secondary metabolites biosynthesis, transport, and catabolism]
- pchE (PA4226): dihydroaeruginoic acid synthetase [Secondary metabolites biosynthesis, transport, and catabolism]
- pchD (PA4228): 2,3-dihydroxybenzoate-AMP ligase [Secondary metabolites biosynthesis, transport, and catabolism]
- pchC (PA4229): pyochelin biosynthetic protein PchC [Secondary metabolites biosynthesis, transport, and catabolism]
- pchB (PA4230): isochorismate-pyruvate lyase [Amino acid transport and metabolism]
- pchA (PA4231): salicylate biosynthesis isochorismate synthase [Coenzyme transport and metabolism]
